Gene set: Tatton-Brown-Rahman syndrome ORPHA:404443
Species: Homo sapiens
Database: Enrichr library Orphanet Augmented 2021
Set type: genes associated with a disease
Resource: http://www.orphadata.org/

Genes (101):
ARL10 PDE6B KSR1 ATXN3 JARID2 ZNF382 SEMA4D PDZD4 KCNH8 FGF13 BEND5 LIN28A ZNF793 ZDHHC15 COL9A1 AGO1 JAKMIP2 DPPA4 ZBTB37 ARID1B BRD3 ZNF814 BPTF POU2F1 SALL2
TSPAN18 ZNF8 B3GAT1 ZBTB8B ZMAT1 SEMA6A DNASE1 DCX ZNF660 BACH2 FIGNL2 GPC2 PNISR SEZ6 CHD7 CD200 KHDRBS2 CA14 SLC7A3 ARK2C XKR7 HIF3A TSPYL3 ZNF397 MBTD1
ZFR2 DDX25 IGDCC3 DNMT3A ZNF445 RIC3 ZNF891 SOX11 ACVR2B ADD2 SBK1 CECR2 PCYT1B MDM4 ZNF154 CROCCP3 SDK2 ZNF431 JPH4 TSPOAP1 RNF144A ZFP14 NLGN3 DGKK LRRN1
DRAXIN C16orf96 TNRC6C MYCN NOL4L ARID3B KANSL1 FAM117B RERE TRIM71 ZNF853 CEP68 RAD54L2 ARID1A ZNF43 YPEL1 ZNF493 PHC1 SRRM4 EVL L3MBTL1 GRM2 MED28 TNRC6B CACNA2D2
PNMA3
